# miRNA-mediated post-transcriptional gene silencing (part 3 of 4)

Organism: Homo sapiens
Source: Gene Ontology annotations
Aspect: biological process
Evidence codes: HDA high-throughput direct assay; IBA biological aspect of ancestor; IDA direct assay; IEA electronic annotation; IGI genetic interaction; IMP mutant phenotype; ISS sequence or structural similarity; NAS non-traceable author statement; TAS traceable author statement

A post-transcriptional gene silencing pathway in which regulatory microRNAs (miRNAs) elicit silencing of specific target genes. miRNAs are endogenous 21-24 nucleotide small RNAs processed from stem-loop RNA precursors (pre-miRNAs). Once incorporated into a RNA-induced silencing complex (RISC), miRNAs can downregulate protein production by either of two posttranscriptional mechanisms: endonucleolytic cleavage of the RNA (often mRNA) or mRNA translational repression, usually accompanied by poly-A tail shortening and subsequent degradation of the mRNA. miRNAs are present in all the animals and in plants, whereas siRNAs are present in lower animals and in plants.

Genes annotated directly, continued:
- MIR548P: involved in, IDA (has input ACSL4; occurs in hepatocyte) PMID:28336556; IDA (has input HMGCR; occurs in hepatocyte) PMID:28336556; IDA (has input APOB; occurs in hepatocyte) PMID:28336556
- MIR551A: involved in, IDA (has input PTK2; part of negative regulation of cell migration) PMID:30670568; IEA
- MIR552: involved in, IDA (has input NELFE) PMID:28397307; IEA
- MIR5588: involved in, IDA (has input PRNP) PMID:30451334
- MIR572 (microRNA 572): involved in, IDA (has input CDKN1A) PMID:20190813; IEA
- MIR573: involved in, IDA (has input FGFR1) PMID:26451614; IEA
- MIR582 (microRNA 582): involved in, IDA (has input MCL1) PMID:20829195; IEA
- MIR588: involved in, IDA (has input GRN; negatively regulates cell migration) PMID:27571908
- MIR590: involved in, IDA (has input LPL; occurs in macrophage; negatively regulates lipoprotein lipase activity; has input LPL; occurs in macrophage) PMID:25149060; IDA (has input EEF1E1; occurs in mesenchymal stem cell; negatively regulates cellular senescence) PMID:25465621; IDA (has input NFKB1) PMID:26278103; IDA (has input S100A10) PMID:23598417; 3 more
- MIR595: involved in, IDA (has input PARD6A; occurs in intestinal epithelial cell) PMID:22101077
- MIR607: involved in, IDA PMID:34643030; IEA
- MIR608: involved in, IDA (has input DDA1; occurs in macrophage) PMID:31002141
- MIR613: involved in, IDA (has input ABCA1; occurs in macrophage; part of negative regulation of cholesterol efflux) PMID:24751522; IDA (has input NR1H3; occurs in macrophage; causally upstream of negative regulation of cholesterol efflux) PMID:24751522; IDA (has input BDNF) PMID:27545218
- MIR638: involved in, IDA (has input NR4A3; occurs in aortic smooth muscle cell; part of platelet-derived growth factor receptor signaling pathway; negatively regulates vascular associated smooth muscle cell proliferation; has input NR4A3) PMID:23554459; IEA
- MIR639: involved in, IDA (has input CDKN1A) PMID:20190813; IEA
- MIR640: involved in, IDA (has input HIF1A) PMID:26879375; IEA
- MIR644A: involved in, IDA (part of negative regulation of amyloid precursor protein biosynthetic process; has input APP) PMID:21982160; IDA (has input GAPDH) PMID:23091630; IDA (has input ACTB) PMID:23091630; IEA
- MIR650: involved in, IDA (has input PPP2CA) PMID:30927143; IEA
- MIR654: involved in, IDA (has input CDKN1A) PMID:20190813; IEA
- MIR657: involved in, IDA (has input CDKN1A) PMID:20190813; IDA (has input IL37; part of negative regulation of interleukin-37 production; occurs in monocyte) PMID:30362558; IEA
- MIR661: involved in, IDA (has input MCL1) PMID:20829195; IEA
- MIR663A: involved in, IDA (has input APOE; has input REN) PMID:22042811; IDA (has input HSPG2) PMID:23436656; IEA
- MIR665: involved in, IDA (has input FGF9; occurs in aortic smooth muscle cell; negatively regulates vascular associated smooth muscle cell proliferation) PMID:29118903; IDA (has input MEF2D; occurs in vascular associated smooth muscle cell) PMID:29118903; IDA (occurs in macrophage; has input RNAcentral:URS00007E4AF8_9606) PMID:34454184; IEA
- MIR675 (microRNA 675): involved in, IDA (has input ATP8A2) PMID:26891291; IDA (has input PPARA; occurs in hepatocyte) PMID:31574452; IEA
- MIR708: involved in, IDA (has input TLR4; occurs in macrophage; causally upstream of negative regulation of tumor necrosis factor production; part of negative regulation of toll-like receptor 4 signaling pathway; has input TLR4) PMID:31599428; IEA
- MIR711: involved in, IDA (has input CDK4) PMID:26735582; IEA
- MIR758: involved in, IDA (has input ABCA1; occurs in hepatocyte; occurs in macrophage; has input ABCA1; negatively regulates cholesterol efflux) PMID:21885853; IDA (has input IGF1; occurs in neuron; has input SLC38A1; occurs in neuron; has input NTM) PMID:21885853; IDA (has input TLR3; part of innate immune response; part of cellular response to virus) PMID:25008898; IDA (has input TLR7; part of innate immune response; part of cellular response to virus) PMID:25008898
- MIR766 (microRNA 766): involved in, IDA (has input NR3C2; negatively regulates nuclear receptor-mediated mineralocorticoid signaling pathway; has input NR3C2; occurs in mesangial cell; has input NR3C2) PMID:30769772
- MIR767: involved in, IDA (has input COL3A1) PMID:22745231; IDA (has input COL5A2) PMID:22745231; IDA (has input COL10A1) PMID:22745231; IDA (has input COL4A1) PMID:22745231; 1 more
- MIR769: involved in, IDA (has input GSK3B) PMID:27470346
- MIR873: involved in, IDA (has input ABCB1; causally upstream of negative regulation of transporter activity; causally upstream of negative regulation of xenobiotic detoxification by transmembrane export across the plasma membrane) PMID:26850595; IDA (has input GLI1; negatively regulates cardiac muscle cell proliferation) PMID:28583401; IEA
- MIR876 (microRNA 876): involved in, IDA (has input MCL1) PMID:20829195; IEA
- MIR892B: involved in, IDA (has input MCL1) PMID:20829195; IDA (has input MMP9; has input SP1) PMID:27573859
- MIR9-1: involved in, IDA (has input ITGB1) PMID:23530058; IDA (has input ABCB1; causally upstream of negative regulation of xenobiotic detoxification by transmembrane export across the plasma membrane) PMID:28260112; IDA (has input NFKB1) PMID:19289835; IDA (has input PPARA; causally upstream of negative regulation of lipid biosynthetic process) PMID:25592151; 3 more
- MIR920: involved in, IDA (has input IL1B) PMID:28915828; IEA
- MIR92A1: involved in, IDA (has input KLF2; occurs in endothelial cell of umbilical vein; positively regulates sprouting angiogenesis) PMID:26299712; IDA (has input ITGA5; regulates sprouting angiogenesis) PMID:19460962; IMP (has input ESR2) PMID:20484043; IDA (has input CPEB4) PMID:20660482; 35 more
- MIR92B: involved in, IDA (has input SMAD3; occurs in brain) PMID:23892108; IDA (has input ITGAV; causally upstream of negative regulation of integrin-mediated signaling pathway; causally upstream of negative regulation of cell migration) PMID:26934001; IDA (has input LDLR) PMID:31320936
- MIR93: involved in, HDA (has input VEGFA; part of negative regulation of vascular endothelial growth factor production) PMID:18320040; IDA (has input KAT2B) PMID:18728182; IDA (has input CDKN1A) PMID:20190813; IDA (has input CXCL8; part of negative regulation of interleukin-8 production; causally upstream of negative regulation of interleukin-8 production; occurs in myometrial cell) PMID:22556343; 11 more
- MIR935 (microRNA 935): involved in, IDA (has input IL27; part of negative regulation of interleukin-27 production) PMID:30863112
- MIR96 (microRNA 96): involved in, IDA (has input INSIG2; part of cellular response to cholesterol) PMID:23823476; IDA (has input UniProtKB:Q45QN5) PMID:25071021; IDA (has input INSIG2; part of positive regulation of SREBP signaling pathway) PMID:30460077; IEA
- MIR98: involved in, IDA (has input PGRMC1) PMID:22492871; IDA (has input CYP19A1) PMID:22492871; IDA (has input EDN1; occurs in pulmonary artery endothelial cell) PMID:26098770; IDA (has input IL6; negatively regulates interleukin-6-mediated signaling pathway) PMID:26587789; 3 more
- MIR99A: involved in, IDA (has input IGF1R) PMID:26455324; IEA
- MIR99B: involved in, IDA (has input GSK3B) PMID:26315788; IEA
- MIRLET7A1: involved in, IDA (has input IL6; negatively regulates interleukin-6-mediated signaling pathway) PMID:19878981; IDA (has input IL6) PMID:27809873; IEA
- MIRLET7B (microRNA let-7b): involved in, IDA (has input LIN28A) PMID:15131085; IDA (has input TGFBR1; part of negative regulation of transforming growth factor beta receptor signaling pathway; occurs in pulmonary artery endothelial cell; has input EDN1; occurs in pulmonary artery endothelial cell) PMID:24978044; IDA (has input CASP3; negatively regulates cysteine-type endopeptidase activity; occurs in mesenchymal stem cell of the bone marrow; has input CASP3; negatively regulates hydrogen peroxide-mediated programmed cell death) PMID:26296645; IDA (has input IL6) PMID:27809873; 2 more
- MIRLET7C: involved in, IDA (has input NR4A2) PMID:22042811; IDA (has input IL10; part of negative regulation of interleukin-10 production; causally upstream of negative regulation of interleukin-10 production; occurs in T cell) PMID:22835429; IDA (has input IL6) PMID:23977098; IDA (has input IL6; has input IL6R) PMID:26455324; 2 more
- MIRLET7E: involved in, IDA (has input SMC1A) PMID:15131085; IDA (has input AGO1) PMID:23426184; IEA
- MIRLET7F1: involved in, IDA (has input NDRG3) PMID:27812761; IDA (has input IL23R; occurs in memory T cell) PMID:21508257; IDA (has input INSR; has input IGF1R; has input IRS2) PMID:21962509; IDA (has input IL6) PMID:26810534; 1 more
- MIRLET7G: involved in, IDA (has input COL1A2) PMID:20338660; IDA (has input THBS1; occurs in endothelial cell of umbilical vein) PMID:24291274; IDA (has input TGFBR1; occurs in endothelial cell of umbilical vein) PMID:24291274; IDA (has input SMAD2; occurs in endothelial cell of umbilical vein) PMID:24291274; 1 more
- MIRLET7I (microRNA let-7i): involved in, IDA (has input CD86; occurs in leukocyte; occurs in blood; has input CXCL8; occurs in leukocyte) PMID:27784773; IDA (has input TLR4; occurs in brain microvascular endothelial cell) PMID:28844675; IEA
- MOV10: involved in, IMP PMID:17507929
- NCBP1: involved in, NAS PMID:19632182
- NCBP2: involved in, NAS PMID:19632182
- TNRC6A: involved in, IMP PMID:23172285; IBA
- TNRC6B: involved in, IBA
- TNRC6C: involved in, IGI with UniProtKB:Q8SY33 PMID:23172285; IBA
- WTIP: acts upstream of or within, IMP PMID:20616046

Genes annotated directly: involved in, IEA (337):
MIR190B, MIR556, MIR503HG, MIR489, LINC-PINT, LOC124904219, MIR615, MIR802, MIR875, MIR520F, MEG9, LOC102724892, MIR16-2, MIR218-2, MIR604, MIRLET7A2, MIR103A2, Homo sapiens (human) HSALNT0209646, FTX, LOC105374506, MIR155HG, MIR942, MIR1208, MIR1180, MIR516B1,
MIR369, MIR193BHG, MIR381, MIR550A2, MIR601, MIR203B, LINC02754, MIR575, LOC124903966, MIR618, MIR377, PRAME-AS, MIR1255B1, MIR1287, MIR1249, Homo sapiens (human) ncRNA, MIR527, MIR196A2, MIR521-2, MIR612, MIR337, MIR520E, MIR550B2, MIR34AHG, LINC01151,
Homo sapiens (human) non-protein coding FTX:47, MIR422A, MIR924, MIR375, MIR764, MIR345, MIR181A1, MIR525, MIR648, MIR937, MIR518A2, MIR577, MIR9-2, MIR216A, MIR9-1HG, MIR550A1, MIR1237, MIR432, MIR1183, MIR1225, Homo sapiens (human) non-protein coding lnc-FNBP1L-2:5, MIR323B, MIR346, MIR518D, MIR26A2,
MIRLET7A3, MIR1283-2, MIR433, MIR936, Homo sapiens (human) HSALNT0293906, MIR891A, UBR5-DT, MIR500A, Homo sapiens (human) HSALNT0262108, MIR548AJ2, MIR548H4, MIR550A3, MIR198, LINC02937, LINC03004, MIR23AHG, MIR340, MIR541, MIR548AZ, MIR34BHG, MIR944, MIR548D2, MIR1265, MIR1302-4, MIR151A,
MIR593, MIR516A2, DLEU2, Homo sapiens (human) HSALNT0316008, Homo sapiens (human) novel transcript, antisense to SERPINI1, MIR578, MIR642A, MIR1302-2, Homo sapiens (human) HSALNT0389304, MIR548X2, MIR519A1, MIR19B2, HDAC2-AS2, MIR626, LINC00472, Homo sapiens (human) HSALNT0316105, MIR3180-2, MIR557, LOC107987059, MIR382, MIR663AHG, MIR99AHG, MIR548H3, MIR500B, MIR320D2,
MIR200CHG, MIR524, MIR300, MIR580, MIR496, MIR452, MIR133A1HG, MIR3142HG, PVT1, MIR31HG, MIR320B1, MIR9-2HG, MIR589, Homo sapiens (human) non-coding RNA, MIR101-2, MIR522, MIR502, MIR526A2, MIR885, MIR563, MIR934, Homo sapiens (human) non-protein coding lnc-OR4F17-4:4, MIR611, MIR517B, Homo sapiens (human) HSALNT0195958,
MIR628, MIR324, MIR1275, MIR1302-5, MIR1-1HG, MIR518E, MIR133A2, MIR887, MIR129-2, MIR516B2, MIR554, MIR553, LINC02476, MIR450B, MIR122, MIR576, MIR562, MIR624, MIR765, MIR939, MIR581, NEAT1, MIR92A2, MIR3180-3, MEG3,
MIR100, MIR760, MIRLET7A1HG, MIR196B, MIR544A, MIR3180-4, MIR621, MIR609, MIR205HG, MIR519A2, MIR194-2, MIR320B2, MIR219A2, LOC107985814, MIRLET7D, LOC105371814, MIR569, MIR891B, MIR558, MIR616, MIR194-2HG, MIR605, MIR567, MIR219A2HG, MIR181A1HG,
MIR29B2CHG, LOC124904767, MIR9-3, MIR668, MIR125B2, MIR199A2, MIR517A, MIR761, MIR584, MIRLET7BHG, MIR520G, MIR374C, MIR549A, MIR551B, MIR106AHG, MIR1251, MIR320D1, MIR1302-2HG, MIR29B2, MIR320C2, MIR3180-5, MIR548M, Homo sapiens (human) non-protein coding lnc-FNBP1L-2:4, MIR3179-2, LINC01285,
MIR124-1, MIR1296, MIR877, MIR671, MIR586, MIR653, MIR124-2HG, MEG8, Homo sapiens (human) non-protein coding lnc-OR4F17-4:3, MIR299, MIR7-3, MIR1827, MIR597, MIR7-3HG, MIR517C, MIR651, MIR370, MIRLET7F2, MIR1185-1, MIR3677HG, Homo sapiens (human) non-protein coding FTX:34, MIR744, LOC105379829, MIR631, MIR656,
MIR542, MIR1226, MIR100HG, MIR142HG, Homo sapiens (human) HSALNT0082196, MIR663B, MIR526B, MIR600, MIR518F, MIR1227, MIR539, MIR633, CARMN, MIR124-3, MIR181B2, MIR662, MIR23B, MIR320C1, MIR649, MIR450A2, MIR320E, MIR135A2, MIR574, MIR124-1HG, MIR636,
Homo sapiens (human) HSALNT0315058, MIR449C, DNM3OS, MIR940, RMST, MIR625, MIR105-2, MIR450A1, MIR122HG, MIR124-2, MIR7-2, MIR643, MIR7-1, MIR599, MIR519C, MIR216B, MIR922, MIR1253, MIR1912, MIR652, MIR655, Homo sapiens (human) HSALNT0293907, MIR412, H19, MIR938,
MIR484, MIR1283-1, MIR874, MIR523, MIR583, MIR30DHG, MIR190A, MIR676, MIR592, Homo sapiens (human) HSALNT0315059, MIR516A1, MIR1306, LOC107985342, MIR184, MIR24-2, Homo sapiens (human) microRNA 3179-1, MIR449B, MIR1-2, MIR632, Homo sapiens (human) novel transcript, MIR1178, UFL1-AS1, MIR521-1, MIR1307, MIR550B1,
MIR367, MIR147B, MIR138-2, MIR137HG, MIR3120, Homo sapiens (human) non-protein coding FTX:48, MIR1185-2, MIR487A, MIR770, Homo sapiens (human) HSALNT0316007, MCUR1-AS1, LINC01914

Complexes and other annotated entities (924):
- mir-135 microRNA precursor family: involved in, IEA
- Hsa-Mir-505-v1_pre stem-loop: involved in, IEA
- non-protein coding lnc-SBK2-1:2: involved in, IEA
- HSALNT0009553: involved in, IEA
- HSALNT0290177: involved in, IEA
- microRNA mir-692: involved in, IEA
- HSALNT0124994: involved in, IEA
- non-protein coding lnc-SPACA7-4:1: involved in, IEA
- HSALNT0102300: involved in, IEA
- HSALNT0403506: involved in, IEA
- HSALNT0330575: involved in, IEA
- Hsa-Mir-1-P3_pre stem-loop: involved in, IEA
- HSALNT0009552: involved in, IEA
- Hsa-Mir-430-P37a_pre stem-loop: involved in, IEA
- HSALNT0248966: involved in, IEA
- microRNA mir-214: involved in, IEA
- HSALNT0330578: involved in, IEA
- non-protein coding lnc-NNT-2:2: involved in, IEA
- HSALNT0079255: involved in, IEA
- HSALNT0226583: involved in, IEA
- Hsa-Mir-1-P2_pre stem-loop: involved in, IEA
- HSALNT0096070: involved in, IEA
- Hsa-Mir-34-P3c_pre stem-loop: involved in, IEA
- HSALNT0294900: involved in, IEA
- Hsa-Mir-191_pre stem-loop: involved in, IEA
- Hsa-Mir-599_pre stem-loop: involved in, IEA
- non-protein coding lnc-ZNF800-7:1: involved in, IEA
- HSALNT0167409: involved in, IEA
- Hsa-Mir-129-P2_pre stem-loop: involved in, IEA
- microRNA hsa-mir-1197 precursor: involved in, IEA
- non-protein coding lnc-GINS1-13:2: involved in, IEA
- nuclear paraspeckle assembly transcript 1: involved in, IEA
- HSALNT0394646: involved in, IEA
- microRNA mir-770: involved in, IEA
- microRNA hsa-mir-548a precursor (hsa-mir-548a-3): involved in, IEA
- HSALNT0264121: involved in, IEA
- Hsa-Mir-154-P6b_pre stem-loop: involved in, IEA
- Hsa-Mir-17-P1a_pre stem-loop: involved in, IEA
- Hsa-Let-7-P2a1_pre stem-loop: involved in, IEA
- non-protein coding lnc-DNASE1L2-2:8: involved in, IEA
- HSALNT0275251: involved in, IEA
- microRNA mir-1255: involved in, IEA
- HSALNT0379163: involved in, IEA
- HSALNT0120819: involved in, IEA
- HSALNT0302276: involved in, IEA
- microRNA hsa-mir-548h precursor (hsa-mir-548h-2): involved in, IEA
- Hsa-Let-7-P2c2_pre stem-loop: involved in, IEA
- Hsa-Let-7-P2b3_pre stem-loop: involved in, IEA
- Hsa-Mir-592_pre stem-loop: involved in, IEA
- HSALNT0379203: involved in, IEA
- HSALNT0294151: involved in, IEA
- Hsa-Mir-135-P4_pre stem-loop: involved in, IEA
- HSALNT0241994: involved in, IEA
- MIR9-2 host gene (MIR9-2HG): involved in, IEA
- HSALNT0228068: involved in, IEA
- HSALNT0230953: involved in, IEA
- HSALNT0116623: involved in, IEA
- LHRI_LNC892.2: involved in, IEA
- Hsa-Mir-24-P3_pre stem-loop: involved in, IEA
- lncAB340.1: involved in, IEA
- HSALNT0269663: involved in, IEA
- HSALNT0054322: involved in, IEA
- MIR124-1 host gene: involved in, IEA
- Hsa-Mir-101-P1-v2_pre stem-loop: involved in, IEA
- Hsa-Mir-451_pre stem-loop: involved in, IEA
- microRNA hsa-mir-548aa precursor (hsa-mir-548aa-2): involved in, IEA
- HSALNT0193684: involved in, IEA
- HSALNT0053512: involved in, IEA
- microRNA hsa-mir-495 precursor: involved in, IEA
- microRNA hsa-mir-3065 precursor: involved in, IEA
- PREDICTED lncRNA (TCONS_00214858): involved in, IEA
- Hsa-Mir-154-P3-v1_pre stem-loop: involved in, IEA
- HSALNT0265128: involved in, IEA
- non-protein coding lnc-ERAL1-1:1: involved in, IEA
- non-protein coding lnc-LGMN-2:4: involved in, IEA
- HSALNT0199667: involved in, IEA
- microRNA hsa-mir-3184 precursor: involved in, IEA
- long non-coding RNA NONHSAT183033.1: involved in, IEA
- non-protein coding lnc-MYOM1-9:2: involved in, IEA
- HSALNT0370049: involved in, IEA
- MIRLET7B host gene (MIRLET7BHG): involved in, IEA
- Hsa-Mir-8-P1a_pre stem-loop: involved in, IEA
- Hsa-Mir-9-P1_pre stem-loop: involved in, IEA
- HSALNT0294361: involved in, IEA
- mir-181 microRNA precursor: involved in, IEA
- non-protein coding lnc-IDE-3:3: involved in, IEA
- HSALNT0007220: involved in, IEA
- HSALNT0224177: involved in, IEA
- HSALNT0074598: involved in, IEA
- Hsa-Mir-154-P29_pre stem-loop: involved in, IEA
- HSALNT0053036: involved in, IEA
- non-protein coding lnc-DNASE1L2-2:11: involved in, IEA
- HSALNT0354798: involved in, IEA
- microRNA mir-574: involved in, IEA
- Hsa-Mir-430-P26_pre stem-loop: involved in, IEA
- mir-101 microRNA precursor family: involved in, IEA
- PREDICTED lncRNA (TCONS_00011092): involved in, IEA
- non-protein coding lnc-MBL2-7:1: involved in, IEA
- microRNA mir-684: involved in, IEA
- HSALNT0243070: involved in, IEA
- mir-15 microRNA precursor family: involved in, IEA
- Hsa-Mir-155_pre stem-loop: involved in, IEA
- Hsa-Mir-96-P3-v2_pre stem-loop: involved in, IEA
- HSALNT0302274: involved in, IEA
- non-protein coding lnc-MRPL39-2:2: involved in, IEA
- mir-29 microRNA precursor: involved in, IEA
- RNA (73-mer) from Homo sapiens (PDB 5ZAL, chain C): involved in, IEA
- HSALNT0335030: involved in, IEA
- Hsa-Mir-124-P2-v1_pre stem-loop: involved in, IEA
- Hsa-Mir-430-P1_pre stem-loop: involved in, IEA
- miR-17-92a-1 cluster host gene: involved in, IEA
- non-coding RNA: involved in, IEA
- HSALNT0128027: involved in, IEA
- Hsa-Mir-92-P2a_pre stem-loop: involved in, IEA
- HSALNT0133352: involved in, IEA
- non-protein coding lnc-ZNF169-7:3: involved in, IEA
- microRNA mir-654: involved in, IEA
- HSALNT0060645: involved in, IEA
- Hsa-Mir-10-P1b-v1_pre stem-loop: involved in, IEA
- Hsa-Mir-127_pre stem-loop: involved in, IEA
- non-protein coding lnc-LYPD6-16:1: involved in, IEA
- partial miR-146a: involved in, IEA
- LHRI_LNC685.1: involved in, IEA
- HSALNT0354797: involved in, IEA
- non-protein coding lnc-CD99L2-2:4: involved in, IEA
- HSALNT0019704: involved in, IEA
- non-protein coding lnc-HNRNPA2B1-10:4: involved in, IEA
- HSALNT0339925: involved in, IEA
- miR-106a-363 cluster host gene: involved in, IEA
- microRNA hsa-mir-103b precursor (hsa-mir-103b-2): involved in, IEA
- HSALNT0096071: involved in, IEA
- Hsa-Mir-96-P3-v1_pre stem-loop: involved in, IEA
- HSALNT0294145: involved in, IEA
- HSALNT0294152: involved in, IEA
- HSALNT0204233: involved in, IEA
- non-protein coding lnc-SNAI1-3:1: involved in, IEA
- non-protein coding lnc-ARFGEF1-1:1: involved in, IEA
- HSALNT0159311: involved in, IEA
- HSALNT0096957: involved in, IEA
- LHRI_LNC1842.1: involved in, IEA
- miR-23a/27a/24-2 cluster host gene: involved in, IEA
- HSALNT0294153: involved in, IEA
- non-protein coding lnc-HOXB8-1:10: involved in, IEA
- Hsa-Mir-430-P37b_pre stem-loop: involved in, IEA
- microRNA mir-767: involved in, IEA
- MIR155 host gene: involved in, IEA
- RNA, 45S pre-ribosomal N5 (RNA45SN5): involved in, IEA
- non-protein coding lnc-DNASE1L2-2:9: involved in, IEA
- HSALNT0330173: involved in, IEA
- LHRI_LNC1112.2: involved in, IEA
- Hsa-Mir-154-P3-v2_pre stem-loop: involved in, IEA
- non-protein coding lnc-LEP-2:1: involved in, IEA
- HSALNT0354830: involved in, IEA
- HSALNT0223262: involved in, IEA
- Nuclear cap-binding complex: involved in, NAS PMID:19632182
- HSALNT0343002: involved in, IEA
- MIR9-2 host gene, transcript variant 4 (MIR9-2HG): involved in, IEA
- Hsa-Mir-218-P4_pre stem-loop: involved in, IEA
- microRNA mir-663: involved in, IEA
- Hsa-Mir-15-P2b_pre stem-loop: involved in, IEA
- non-protein coding lnc-C19orf57-6:3: involved in, IEA
- microRNA mir-31: involved in, IEA
- HSALNT0035185: involved in, IEA
- non-protein coding lnc-GNG5-9:9: involved in, IEA
- Hsa-Mir-30-P2b_pre stem-loop: involved in, IEA
- MIR9-2 host gene: involved in, IEA
- microRNA hsa-mir-660 precursor: involved in, IEA
- Hsa-Mir-9-P3_pre stem-loop: involved in, IEA
- HSALNT0308489: involved in, IEA
- Hsa-Mir-136-v2_pre stem-loop: involved in, IEA
- non-protein coding lnc-LGMN-2:2: involved in, IEA
- microRNA mir-147: involved in, IEA
- microRNA mir-188: involved in, IEA
- microRNA miR-23-precursor-19: involved in, IEA
- HSALNT0294901: involved in, IEA
- Hsa-Mir-33-P3_pre stem-loop: involved in, IEA
- PREDICTED lncRNA (TCONS_00214857): involved in, IEA
- HSALNT0017514: involved in, IEA
- HSALNT0166092: involved in, IEA
- HSALNT0025178: involved in, IEA
- HSALNT0269784: involved in, IEA
- HSALNT0001408: involved in, IEA
- non-protein coding lnc-TTLL7-16:1: involved in, IEA
- non-protein coding lnc-ARHGAP26-4:21: involved in, IEA
- hsa-miR-146b-5p: involved in, IDA (has input IRAK1; part of cellular response to lipopolysaccharide; regulates toll-like receptor signaling pathway; has input TRAF6; part of cellular response to lipopolysaccharide) PMID:16885212; IDA (has input IL6) PMID:26338965; IDA (has input RHOJ; occurs in adult endothelial progenitor cell) PMID:28727754; IDA (has input IL17A; part of negative regulation of interleukin-17 production) PMID:30362152
- HSALNT0004676: involved in, IEA
- Hsa-Mir-193-P1a_pre stem-loop: involved in, IEA
- Hsa-Mir-430-P18_pre stem-loop: involved in, IEA
- Hsa-Mir-450-P2_pre stem-loop: involved in, IEA
- non-protein coding lnc-ZNF169-7:10: involved in, IEA
- Hsa-Mir-154-P28-v2_pre stem-loop: involved in, IEA
- HSALNT0001407: involved in, IEA
- microRNA miR-97-precursor-6: involved in, IEA
- Hsa-Mir-32_pre stem-loop: involved in, IEA
- HSALNT0222880: involved in, IEA
- HSALNT0314253: involved in, IEA
- HSALNT0176671: involved in, IEA
- HSALNT0373151: involved in, IEA
- non-protein coding lnc-DHX15-1:2: involved in, IEA
- Hsa-Mir-430-P34b_pre stem-loop: involved in, IEA
- Hsa-Mir-219-P3_pre stem-loop: involved in, IEA
- HSALNT0290172: involved in, IEA
- Hsa-Mir-551-P2_pre stem-loop: involved in, IEA
- Hsa-Let-7-P2a3_pre stem-loop: involved in, IEA
- non-protein coding lnc-MON2-2:2: involved in, IEA
- HSALNT0264218: involved in, IEA
- Hsa-Mir-10-P3d_pre stem-loop: involved in, IEA
- HSALNT0290176: involved in, IEA
- HOXA10 antisense RNA (HOXA10-AS): involved in, IEA
- Hsa-Mir-133-P2-v1_pre stem-loop: involved in, IEA
- Hsa-Mir-3180-P2_pre stem-loop: involved in, IEA
- HSALNT0096109: involved in, IEA
- microRNA mir-492: involved in, IEA
- microRNA hsa-mir-411 precursor: involved in, IEA
- HSALNT0377055: involved in, IEA
- HSALNT0181055: involved in, IEA
- Hsa-Mir-335_pre stem-loop: involved in, IEA
- partial microRNA-34A: involved in, IEA
- HSALNT0264216: involved in, IEA
- microRNA mir-451: involved in, IEA
- miR-19b-precursor-13 micro RNA: involved in, IEA
- Hsa-Mir-589_pre stem-loop: involved in, IEA
- HSALNT0275248: involved in, IEA
- HSALNT0307829: involved in, IEA
- HSALNT0248621: involved in, IEA
- HSALNT0091013: involved in, IEA
- Hsa-Mir-92-P2d_pre stem-loop: involved in, IEA
- miR-18-precursor-13 micro RNA: involved in, IEA
- HSALNT0177094: involved in, IEA
- non-protein coding lnc-HNRNPA2B1-10:3: involved in, IEA
- mir-19 microRNA precursor family: involved in, IEA
- RNA (102-mer) from Homo sapiens (PDB 6LXD, chain D): involved in, IEA
- HSALNT0393285: involved in, IEA
- microRNA hsa-mir-642b precursor: involved in, IEA
- microRNA miR-17: involved in, IDA (has input ICAM1; part of cellular response to tumor necrosis factor; negatively regulates leukocyte adhesion to vascular endothelial cell) PMID:19949084; IDA (has input KDR; occurs in endothelial cell of umbilical vein) PMID:23258273
- non-protein coding lnc-CD36-11:2: involved in, IEA
- non-protein coding lnc-MYOCOS-3:1: involved in, IEA
- Hsa-Mir-362-P5_pre stem-loop: involved in, IEA
- HSALNT0086334: involved in, IEA
- non-protein coding lnc-ZSCAN23-1:1: involved in, IEA
- non-protein coding lnc-ABCB11-1:1: involved in, IEA
- Hsa-Mir-124-P3-v1_pre stem-loop: involved in, IEA
- HSALNT0330176: involved in, IEA
- non-protein coding lnc-MFSD14B-20:1: involved in, IEA
- HSALNT0248620: involved in, IEA
- non-protein coding lnc-MAP3K5-3:3: involved in, IEA
- microRNA hsa-mir-376b precursor: involved in, IEA
- Hsa-Mir-208-P2_pre stem-loop: involved in, IEA
- Hsa-Mir-34-P3b_pre stem-loop: involved in, IEA
- HSALNT0249269: involved in, IEA
- HSALNT0167410: involved in, IEA
- non-protein coding lnc-GOLGA8H-119:1: involved in, IEA
- HSALNT0126028: involved in, IEA
- Hsa-Mir-10-P1b-v2_pre stem-loop: involved in, IEA
- HSALNT0361021: involved in, IEA
- Hsa-Mir-10-P1c-v2_pre stem-loop: involved in, IEA
- Hsa-Mir-10-P3c_pre stem-loop: involved in, IEA
- microRNA hsa-mir-3074 precursor: involved in, IEA
- HSALNT0102301: involved in, IEA
- HSALNT0294147: involved in, IEA
- Hsa-Mir-504-v1_pre stem-loop: involved in, IEA
- non-protein coding lnc-FAM84B-19:2: involved in, IEA
- Hsa-Mir-146-P1_pre stem-loop: involved in, IEA
- Hsa-Mir-29-P1b-v1_pre stem-loop: involved in, IEA
- miR-302/367 cluster host gene: involved in, IEA
- HSALNT0327937: involved in, IEA
- Hsa-Mir-320-P4_pre stem-loop: involved in, IEA
- Hsa-Mir-15-P2d_pre stem-loop: involved in, IEA
- MIR29B2 and MIR29C host gene: involved in, IEA
- HSALNT0316009: involved in, IEA
- PREDICTED lncRNA (TCONS_00214877): involved in, IEA
- RISC-loading complex, TARBP2 variant: involved in, TAS PMID:19820710
- MIR9-2 host gene, transcript variant 6 (MIR9-2HG): involved in, IEA
- microRNA hsa-mir-103b precursor (hsa-mir-103b-1): involved in, IEA
- Hsa-Mir-760_pre stem-loop: involved in, IEA
- Hsa-Mir-542-v1_pre stem-loop: involved in, IEA
- HSALNT0368717: involved in, IEA
- microRNA hsa-mir-486 precursor (hsa-mir-486-2): involved in, IEA
- non-protein coding lnc-GOLGA8H-119:3: involved in, IEA
- HSALNT0334617: involved in, IEA
- Hsa-Mir-205-P4_pre stem-loop: involved in, IEA
- HSALNT0346829: involved in, IEA
- Hsa-Mir-362-P3a-v1_pre stem-loop: involved in, IEA
- cardiac mesoderm enhancer-associated non-coding RNA: involved in, IEA
- HSALNT0036937: involved in, IEA
- microRNA hsa-mir-362 precursor: involved in, IEA
- non-protein coding lnc-GNG5-9:5: involved in, IEA
- HSALNT0193418: involved in, IEA
- Hsa-Mir-328_pre stem-loop: involved in, IEA
- Hsa-Mir-615_pre stem-loop: involved in, IEA
- non-protein coding lnc-TRUB2-8:1: involved in, IEA
- Hsa-Let-7-P1d_pre stem-loop: involved in, IEA
- HSALNT0092705: involved in, IEA
- non-protein coding lnc-ARHGAP26-4:24: involved in, IEA
- LNC_000262: involved in, IEA
- HSALNT0348814: involved in, IEA
- MIR124-1 host gene (ENSG00000284859.2): involved in, IEA
- HSALNT0043586: involved in, IEA
- Hsa-Mir-486_pre stem-loop: involved in, IEA
- HSALNT0254852: involved in, IEA
- HSALNT0254850: involved in, IEA
- microRNA miR-106: involved in, IDA (has input VEGFA) PMID:17205120
- Hsa-Mir-1180_pre stem-loop: involved in, IEA
- HSALNT0081595: involved in, IEA
- Hsa-Mir-1-P1_pre stem-loop: involved in, IEA
- non-protein coding lnc-TRIM45-1:9: involved in, IEA
- Hsa-Mir-430-P40a_pre stem-loop: involved in, IEA
- HSALNT0408537: involved in, IEA
- HSALNT0082885: involved in, IEA
- Hsa-Mir-430-P23_pre stem-loop: involved in, IEA
- HSALNT0339928: involved in, IEA
- HSALNT0096075: involved in, IEA
- Hsa-Mir-154-P14_pre stem-loop: involved in, IEA
- HSALNT0297340: involved in, IEA
- non-protein coding lnc-GABBR1-1:2: involved in, IEA
- HSALNT0113090: involved in, IEA
- Hsa-Mir-210_pre stem-loop: involved in, IEA
- Hsa-Mir-154-P33_pre stem-loop: involved in, IEA
- Hsa-Mir-133-P3-v2_pre stem-loop: involved in, IEA
- HSALNT0226577: involved in, IEA
- Hsa-Mir-499_pre stem-loop: involved in, IEA
- Hsa-Mir-430-P22_pre stem-loop: involved in, IEA
- Hsa-Mir-430-P19_pre stem-loop: involved in, IEA
- HSALNT0256133: involved in, IEA
- HSALNT0296529: involved in, IEA
- HSALNT0120365: involved in, IEA
- partial pri-hsa-miRNA 196b variant 1: involved in, IEA
- Hsa-Mir-184_pre stem-loop: involved in, IEA
- microRNA mir-154: involved in, IEA
- HSALNT0218781: involved in, IEA

Identifier: GO:0035195
Synonyms: gene silencing by microRNA; gene silencing by miRNA; microRNA-mediated gene silencing
Parent terms: is a regulatory ncRNA-mediated post-transcriptional gene silencing
Child terms with annotated genes: miRNA-mediated gene silencing by inhibition of translation (99); miRNA-mediated gene silencing by mRNA destabilization (102); pre-miRNA export from nucleus (2)
